microRNA set: CUCAGGC
Species: Gallus gallus
Database: miEAA, miRBase Seed family mature

microRNAs (1):
gga-miR-1764-5p
